Organism: Homo sapiens
Source: Enrichr library PhenGenI Association 2021
Set type: genes mapped to variants associated with a trait
Resource: https://www.ncbi.nlm.nih.gov/gap/phegeni

Genes (13):
BCL6 HLA-DOB HLA-DQA1 HLA-DQB1 HLA-DQB2 HLA-DRB1 HLA-DRB5 HLA-DRB9 LOC101928354 LPP-AS2 MTCO3P1 ZFP91 ZFP91-CNTF

Set: Lymphoma
